Set: positive regulation of protein-containing complex disassembly
Species: Homo sapiens
Database: Harmonizome dataset GO Biological Process Annotations 2025
Link: http://amigo.geneontology.org/amigo/term/GO:0043243
Set type: biological process
Association: gene-biological process associations from curated gene annotations
Measurement: association by literature curation

Genes (15):
ADRB2 BNIP3 CALCOCO2 FYCO1 GBA1 IGF1R INSR IRGM JMJD4 SETX SLN SMCR8 TNF TOM1 UVRAG
